Curated Gene Ontology annotations of one organism
Evidence codes: ISS sequence or structural similarity

host cell cytoplasm (cellular component, GO:0030430)
- L (RNA-directed RNA polymerase L): located in, ISS

GTPase activity (molecular function, GO:0003924)
- L: enables, ISS

Organism: Infectious hematopoietic necrosis virus - Oregon69
